Organism: Homo sapiens
Source: Harmonizome dataset NURSA Protein Complexes
Set type: protein complex
Association: protein-protein complex associations by identification of protein in complex recovered using IP-MS
Measurement: protein complex by immuno-precipitation followed by mass spectrometry

Genes (137):
ABCA8, ABR, ACTG1, ACTG2, ACTR1A, ALDH16A1, ANLN, ARHGEF2, ARID5B, BCR, CDC42BPA, CHD9, CRBN, CSTA, DARS1, DCD, DDX17, DERA, DNAH5, DSG1, DSP, EEF1A1, EEF1A2, EEF1D, EEF1G,
EIF3C, EXOSC10, FAT4, FHOD1, FLII, FLNA, FRY, FRYL, GATAD2B, GCN1, H2AC7, HCFC1, HDAC1, HECTD1, HELLS, HIRA, HNRNPM, HNRNPU, HSD17B4, HSP90AA1, HSP90AB1, HSPA1B, HSPA1L, HSPA2, HSPA5,
HSPA6, HSPA8, HSPB1, HSPD1, ILF2, IMP3, KIF23, KPNA2, KPNB1, LMNA, LRRFIP1, LYZ, MAD1L1, MAP4, MATR3, MIER1, MTA2, MYCBP, MYH9, MYL12B, MYL6, MYO15A, NUCLEOLIN, NUMA1, NUP153,
OTUD4, PCBP1, PCBP2, PCMT1, PCMTD1, PCYT1B, PLEC, POLR1C, PRKAR2A, PRPF19, RAB33B, RACGAP1, RAD51, RARS1, RASAL2, RBBP7, RFX5, RFXAP, RIF1, RPL13, RPL14, RPL7A, RPL8, RPLP0, RPS16,
RPS18, RPS20, RPS3, RPS3A, RPS8, RUVBL1, RUVBL2, S100A7, SGF29, SMARCC2, SMARCE1, SND1, SNRPA1, SPTBN1, TAF10, TARDBP, TCOF1, THSD1, TMEM60, TRAPPC10, TUBA1C, TUBA3E, TUBA4A, TUBB, TUBB2A,
TUBB4B, TUBB6, TUBB7P, UBAP2L, UBQLN1, UBQLN4, UPP2, VIM, WRNIP1, YARS2, ZNF43, ZYX

Gene set: BL5295 (ARID5B)
